chitin biosynthetic process
Saccharomyces cerevisiae S288C, Gene Ontology annotations

The chemical reactions and pathways resulting in the formation of chitin, a linear polysaccharide consisting of beta-(1->4)-linked N-acetyl-D-glucosamine residues.

Identifier: GO:0006031
Synonyms: beta-1,4-linked N-acetylglucosamine biosynthesis; beta-1,4-linked N-acetylglucosamine biosynthetic process; chitin anabolism; chitin biosynthesis; chitin formation; chitin synthesis
Parent terms: is a aminoglycan biosynthetic process; is a chitin metabolic process; is a glucosamine-containing compound biosynthetic process
Aspect: biological process
Evidence codes: IBA biological aspect of ancestor; IDA direct assay; IEA electronic annotation; IGI genetic interaction; IMP mutant phenotype; IPI physical interaction; RCA reviewed computational analysis

Genes annotated directly (19):
- CHS3 (chitin synthase CHS3): involved in, IMP PMID:3280554; IBA; RCA
- SKT5 (Skt5p): involved in, IMP PMID:17142567; IMP PMID:9234668; IBA
- PCM1 (phosphoacetylglucosamine mutase PCM1): involved in, IMP PMID:8174553; IBA
- BUD7 (exomer complex subunit): involved in, IPI with CHS3 PMID:16498409; IEA
- GFA1 (glutamine--fructose-6-phosphate transaminase (isomerizing) GFA1): involved in, IGI with CHS3 PMID:11895440; IEA
- SHC1 (Shc1p): involved in, IGI with SKT5 PMID:11918806; IBA
- BCH2 (Bch2p): involved in, IPI with CHS3 PMID:16498409
- NGK1 (hexokinase): involved in, IMP PMID:38622055
- BNI4 (Bni4p): involved in, IMP PMID:15470103; IDA PMID:20197406
- YEA4 (Yea4p): involved in, IMP PMID:10788474
- BCH1 (exomer complex subunit): involved in, IPI with CHS3 PMID:16498409; IEA
- CHS7 (Chs7p): involved in, IMP PMID:10366589; IBA
- BMH2 (14-3-3 family protein BMH2): involved in, IGI with BMH1 PMID:17559233; IEA
- CHS6 (Chs6p): involved in, IMP PMID:9614194
- GLC7 (type 1 serine/threonine-protein phosphatase catalytic subunit GLC7): involved in, IDA PMID:20197406
- CHS2 (chitin synthase CHS2): involved in, IMP PMID:22573892; IBA; RCA
- BMH1 (14-3-3 family protein BMH1): involved in, IGI with BMH2 PMID:17559233; IEA
- CHS1 (chitin synthase CHS1): involved in, IBA; RCA
- CRZ1 (DNA-binding transcription factor CRZ1): involved in, IGI with CHS1 PMID:21343301

Complexes and other annotated entities (1):
- BNI4-GLC7 phosphatase complex: involved in, IDA PMID:20197406
